Organism: Homo sapiens
Source: NetPath, Enrichment Map gene sets

Genes (343):
ABL2, ACTA2, ACTB, ACTN1, ACTN4, ACTR2, ACTR3, ADAM17, ADAM9, AHCYL1, AHNAK, ALB, ALDOA, ANKS1A, ANTXR1, ANXA1, ANXA4, AP2A1, AP2S1, APP, APPL1, APPL2, ARAF, ARAP1, ARF4,
ARHGAP32, ARHGAP35, ARHGAP42, ARHGAP5, ARHGEF4, ARHGEF5, ARHGEF7, ASAP1, ATF1, ATP1A1, ATXN2, AXL, BAD, BAIAP2, BAIAP2L1, BCL2, BRAF, C11orf52, CALCOCO2, CALD1, CASKIN2, CASP9, CAV2, CAVIN1, CAVIN2,
CBLC, CC2D1A, CCDC50, CD59, CDC42, CDH2, CDK1, CDK2, CDK5, CDV3, CEBPA, CEBPB, CFL1, CLTA, CLTC, COL17A1, CREB1, CRIM1, CRK, CRKL, CSK, CSTB, CTBP1, CTNND1, CYLD,
CYSRT1, DAPP1, DDX3X, DOCK1, DOCK4, DOK1, DSG2, DYNLL1, DYRK1A, DYRK1B, DYRK3, DYRK4, EEF1A1, EEF1A2, EFNB2, EGF, EGFR, EIF4EBP1, EIF4G1, ELF3, ELMO2, ENO1, ENSA, EPHA1, EPHA2,
EPHA4, EPHB1, EPHB2, EPHB3, EPHB4, EPN1, EPN2, EPN3, EPPK1, EPS15L1, ERBB2, ERBB3, ERBIN, ESYT1, FLNB, FLOT1, FOS, FOXO1, FOXO4, FRK, FRS2, FRS3, FYN, GAREM1, GIT2,
GJA1, GPRC5A, GRB10, GRB14, GRB7, GSK3A, GSK3B, H3-4, HAT1, HDAC1, HEL113, HIPK2, HNRNPDL, HNRNPR, HRAS, HTT, HUWE1, INPPL1, INSR, IQGAP1, ITCH, ITGB1, ITGB4, ITLN2, ITSN2,
JAK1, JUN, JUND, JUP, KHDRBS1, KIAA1217, KIT, KRT18, KRT5, KRT6A, KRT7, LAPTM4A, LCK, LDHA, LDLR, LIMD1, LPP, LSR, LYN, MAGI1, MAP2K1, MAP2K2, MAP2K3, MAP3K14, MAPK1,
MAPK14, MAPK7, MAPK8, MAPK9, MARVELD2, MINK1, MPZL1, MT-CO2, MTA2, MTOR, MVP, MYC, MYH9, MYL12B, MYO6, NCK1, NCK2, NECTIN1, NEDD4, NEDD9, NFKB1, OTUD6B, PAK1, PARD3, PDCD6IP,
PDLIM1, PDLIM4, PDPK1, PDZD11, PEBP1, PFN1, PGAM1, PHLDB2, PHLPP1, PHPT1, PIK3C2B, PIK3CA, PIK3CD, PIK3R1, PIK3R2, PIK3R3, PITPNA, PKM, PKN2, PKP2, PKP3, PKP4, PLCG1, PLCG2, PLD2,
PLEC, PLEKHA5, PLEKHA6, PLEKHN1, PLSCR1, PPP1R14B, PRKAA1, PRKAA2, PRKAR1A, PRKCA, PRKCI, PRKD1, PRKX, PRP4K, PTEN, PTK2B, PTPN1, PTPN18, PTPN6, PTPRE, PTPRF, PTPRK, PTTG1IP, PYGB, RAB5A,
RAC1, RAF1, RALB, RALBP1, RBBP7, RBCK1, RBM3, RELA, REPS2, RGS16, RHOA, RICTOR, RIN1, RIPK1, RPL30, RPLP0, RPS10, RPS2, RPS27L, RPS6KA1, RPS6KA2, RPS6KA5, RPS6KB1, S100A10, S100A11,
S100A14, SCAMP3, SCRIB, SDC1, SDC3, SDC4, SDCBP, SERPINB3, SFPQ, SH2B1, SH3BGRL, SH3GL3, SHB, SIRPA, SLC12A7, SLC25A6, SLC5A5, SLITRK6, SMAD2, SMU1, SNCA, SNRPD2, SNX33, SNX5, SOCS1,
SOCS3, SP1, SPART, SPRY1, SPRY2, SPRY4, SRI, STAMBP, STAT2, STAT5B, STIP1, STK11, STX4, TFG, TFRC, TGIF1, TKT, TLN1, TNK2, TNS1, TNS2, TNS3, TNS4, TOM1L1, TOM1L2,
TRIM29, TRIP6, TYK2, UBASH3B, UBB, USP31, USP6NL, VASP, VAV1, VAV2, VCL, WASL, WBP2, YWHAB, YWHAZ, ZDHHC5, ZFYVE16, ZPR1

Pathway: EGFR1
